phagophore assembly site membrane
Schizosaccharomyces pombe, Gene Ontology annotations

A cellular membrane associated with the phagophore assembly site.

Identifier: GO:0034045
Synonyms: PAS membrane
Parent terms: is a membrane; part of phagophore assembly site
Child terms with annotated genes: extrinsic component of phagophore assembly site membrane (1)
Aspect: cellular component
Evidence codes: EXP inferred from experiment; IBA biological aspect of ancestor; IEA electronic annotation; ISS sequence or structural similarity

Genes annotated directly (7):
- ypt1 (GTPase Ypt1): located in, ISS; IEA
- atg101 (protein Atg101): located in, EXP PMID:23950735; IEA
- atg6 (beclin family protein): located in, ISS; IEA
- atg1 (autophagy serine/threonine protein kinase Atg1): is active in, IBA
- atg9 (autophagy-associated protein Atg9): located in, EXP PMID:23950735; IEA
- atg38 (protein Atg38): located in, EXP PMID:31941401; IEA
- atg24 (autophagy associated protein Atg24): located in, ISS; IEA

Genes annotated directly: located in, IEA (8):
- atg17 (autophagy-associated protein kinase activator Atg17)
- atg16 (protein Atg16)
- atg20 (sorting nexin Atg20)
- atg14 (protein Atg14)
- atg10 (autophagy C terminal domain family protein)
- atg2 (autophagy-associated protein Atg2)
- atg7 (activating enzyme Atg7p)
- ctl1 (choline transmembrane transporter family protein)

Genes annotated directly: is active in, IBA | located in, IEA (6):
atg11, atg12, atg1802, atg1801, atg5, atg1803
